Organism: Mus musculus
Source: Gene Ontology annotations
Aspect: molecular function
Evidence codes: IBA biological aspect of ancestor; IDA direct assay; IEA electronic annotation; ISO sequence orthology; ISS sequence or structural similarity

Genes annotated directly (20):
- Acap2 (ArfGAP with coiled-coil, ankyrin repeat and PH domains 2): enables, IDA PMID:11001876
- Kif16b (kinesin family member 16B): enables, ISS; ISO
- Pikfyve (phosphoinositide kinase, FYVE type zinc finger containing): enables, ISS
- Pla2g4e (phospholipase A2, group IVE): enables, IDA PMID:24413173
- Plek2 (pleckstrin 2): enables, IDA PMID:11001876; IDA PMID:17008542
- Plekha4 (pleckstrin homology domain containing A4): enables, IBA; ISO
- Plekha5 (pleckstrin homology domain containing A5): enables, IDA PMID:22037487; IBA
- Rag2 (recombination activating gene 2): enables, IDA PMID:15964836
- Rs1 (retinoschisis (X-linked, juvenile) 1 (human)): enables, IDA PMID:17325137
- Sestd1 (SEC14 and spectrin domains 1): enables, IBA; IEA; ISO
- Sh3pxd2b (SH3 and PX domains 2B): enables, IDA PMID:18959745
- Snx14 (sorting nexin 14): enables, IEA; ISS; ISO
- Snx3 (sorting nexin 3): enables, IDA PMID:19576982
- Snx5 (sorting nexin 5): enables, ISO; IEA
- Tpcn1 (two pore channel 1): enables, IDA PMID:29562233
- Washc2 (WASH complex subunit 2): enables, ISO
- Wdr45 (WD repeat domain 45): enables, IBA
- Wdr45b (WD repeat domain 45B): enables, ISS; IBA; IEA; ISO
- Wipi1 (WD repeat domain, phosphoinositide interacting 1): enables, ISS; IBA; IEA; ISO
- Wipi2 (WD repeat domain, phosphoinositide interacting 2): enables, ISS; IBA; ISO

Genes annotated directly: enables, IEA; ISO (6):
- Commd1 (COMM domain containing 1)
- Atp13a2 (ATPase type 13A2)
- Hip1 (huntingtin interacting protein 1)
- Hip1r (huntingtin interacting protein 1 related)
- Mapkap1 (mitogen-activated protein kinase associated protein 1)
- Gbf1 (golgi-specific brefeldin A-resistance factor 1)

Genes annotated directly: enables, ISS; IEA; ISO (6):
Clvs1, Clvs2, Jph2, Phlda3, Sting1, Tpcn2

GO term: phosphatidylinositol-3,5-bisphosphate binding
Binding to phosphatidylinositol-3,5-bisphosphate, a derivative of phosphatidylinositol in which the inositol ring is phosphorylated at the 3' and 5' positions.
Identifier: GO:0080025
Synonyms: PtdIns(3,5)P2 binding
Parent terms: is a phosphatidylinositol phosphate binding; is a phosphatidylinositol bisphosphate binding
